# lung saccule development

Organism: Homo sapiens
Source: Gene Ontology annotations
Aspect: biological process
Evidence codes: IMP mutant phenotype

The biological process whose specific outcome is the progression of a lung saccule from an initial condition to its mature state. The lung saccule is the primitive gas exchange portion of the lung composed of type I and type II cells.

Genes annotated directly (1):
- FGF10 (fibroblast growth factor 10): involved in, IMP PMID:17071719

Further genes annotated to more specific terms (1):
STRA6

Identifier: GO:0060430
Parent terms: is a animal gross anatomical part developmental process; part of lung alveolus development
Child terms with annotated genes: alveolar primary septum development (1)
